Organism: Homo sapiens
Source: miEAA, miRTarBase mature

microRNAs (31):
hsa-miR-939-5p, hsa-miR-92a-2-5p, hsa-miR-6763-5p, hsa-miR-6840-3p, hsa-miR-1247-3p, hsa-miR-424-5p, hsa-miR-15b-5p, hsa-miR-24-3p, hsa-miR-3175, hsa-miR-3664-5p, hsa-miR-2278, hsa-miR-4481, hsa-miR-6730-5p, hsa-miR-5008-5p, hsa-miR-195-5p, hsa-miR-146a-5p, hsa-miR-181b-5p, hsa-miR-4449, hsa-miR-6825-5p, hsa-miR-5697, hsa-miR-6873-5p, hsa-miR-4745-5p, hsa-miR-103a-3p, hsa-miR-16-5p, hsa-miR-15a-5p,
hsa-miR-6838-5p, hsa-miR-6501-3p, hsa-miR-3150a-3p, hsa-miR-1343-5p, hsa-miR-497-5p, hsa-miR-491-5p

microRNA set: CARD10
